negative regulation of dopamine uptake involved in synaptic transmission
Bos taurus, Gene Ontology annotations

Any process that stops, prevents, or reduces the frequency, rate or extent of the directed movement of dopamine into a presynaptic neuron or glial cell.

Identifier: GO:0051585
Synonyms: down regulation of dopamine uptake involved in synaptic transmission; down-regulation of dopamine uptake involved in synaptic transmission; downregulation of dopamine uptake involved in synaptic transmission; negative regulation of dopamine import involved in synaptic transmission
Parent terms: is a negative regulation of neurotransmitter uptake; is a regulation of dopamine uptake involved in synaptic transmission
Regulates: negatively regulates dopamine uptake involved in synaptic transmission
Aspect: biological process
Evidence codes: IEA electronic annotation

Genes annotated directly (1):
- SNCA (synuclein alpha): involved in, IEA
